TAMARIXETIN
Homo sapiens, Probes & Drugs

Targets (5):
- AURKB (aurora kinase B): biochemical pActivity 5.13
- CYP1A1 (cytochrome P450 family 1 subfamily A member 1): biochemical pActivity 6.92
- CYP1A2 (cytochrome P450 family 1 subfamily A member 2): biochemical pActivity 5.92
- CYP1B1 (cytochrome P450 family 1 subfamily B member 1): biochemical pActivity 7.7
- DHODH (dihydroorotate dehydrogenase (quinone)): cellular pActivity 4.02
